# GPT2

Organism: Homo sapiens
Source: Harmonizome dataset Pathway Commons Protein-Protein Interactions
Set type: interacting protein
Association: protein-protein associations from low-throughput or high-throughput protein-protein interaction data
Measurement: association by data aggregation

glutamic pyruvate transaminase (alanine aminotransferase) 2. This gene encodes a mitochondrial alanine transaminase, a pyridoxal enzyme that catalyzes the reversible transamination between alanine and 2-oxoglutarate to generate pyruvate and glutamate. Alanine transaminases play roles in gluconeogenesis and amino acid metabolism in many tissues including skeletal muscle, kidney, and liver. Activating transcription factor 4 upregulates this gene under metabolic stress conditions in hepatocyte cell lines. A loss of function mutation in this gene has been associated with developmental encephalopathy. Alternative splicing results in multiple transcript variants. [provided by RefSeq, Apr 2015] (NCBI Entrez Gene Database, 84706)

Genes (78):
PLEKHA7, POLDIP3, PARK7, PSMD6, PSMD7, ABRAXAS1, RAD17, ARF4, BABAM2, VPS4A, APBA2, SLIRP, CLPX, PRKAG1, PSMA4, N4BP3, NSF, VPS4B, PLK1, UCHL3, LRRC59, SHMT2, PRDX5, DIS3, MIMS1,
FECH, SLC25A11, MYO1A, BABAM1, PBDC1, EIF3C, BRCC3, CUL3, NUP153, HERC2, UBXN1, TIMM23, ECI2, GMPS, NEURL4, SYTL4, ACADM, CALM1, SFXN4, MELK, RFC3, MYO1C, PSMD12, VAPA, ATAD1,
RANGAP1, DDX39A, UGGT2, RGPD6, ZNF770, SUN2, ABRAXAS2, MAP7D1, NDUFA5, UIMC1, GNAL, PLEC, SLC25A13, ATP6AP2, USP20, AASDHPPT, ATAD3B, PDHA1, MICU1, RFC4, RFC2, PSMD11, MRPL53, LRRC47, APP,
EIF3E, TNKS, VAPB

Link: http://www.ncbi.nlm.nih.gov/gene/84706
